Organism: Rattus norvegicus
Source: Gene Ontology annotations
Aspect: cellular component
Evidence codes: IBA biological aspect of ancestor; IEA electronic annotation; ISO sequence orthology

Genes annotated directly (6):
- Dnah2: part of, IEA; ISO
- Dnah12: part of, IBA
- Dnah1: part of, ISO
- Dnah7: part of, IBA; ISO
- Dnhd1: part of, IBA
- Dnai3: part of, IBA

GO term: inner dynein arm
Inner arm structure present on the outer doublet microtubules of ciliary and flagellar axonemes. The structure of inner dynein arms is complex and may vary within the axoneme. Inner dynein arms are heteromeric, comprising 8 different heavy chains and various subunits. Inner and outer dynein arms have different functions in the generation of microtubule-based motility.
Identifier: GO:0036156
Synonyms: inner dynein arm complex
Parent terms: is a axonemal dynein complex
